Organism: Homo sapiens
Source: DSigDB
Evidence: PubChem bioassay activity

Targets (1):
- EHMT2 (euchromatic histone lysine methyltransferase 2): Potency 14.1254 uM

Compound: Phytomenadione
